Disease: Depression, psychotic
Species: Homo sapiens
Database: DisGeNET, all sources
UMLS: C0743072
Class: Mental or Behavioral Dysfunction

Score below 0.1, mostly text-mined (11):
DTNBP1, NR3C1, DBH, HTR2A, MAP6, SLC6A3, SLC18A2, TPH1, RNF123, MIR106A, MIR126
